Gene set: Beta-galactosidase-1 deficiency
Species: Homo sapiens
Database: Enrichr library Rare Diseases AutoRIF Gene Lists
Set type: genes associated with a disease
Resource: https://amp.pharm.mssm.edu/geneshot/

Genes (166):
ABCA1, ABO, ACE, ACY1, AGPS, APOE, APP, APTX, ARC, ARRB1, ARSL, ATM, BCR, BECN1, BORA, C2, C3, C5, CA2, CAPS, CASP12, CASP3, CBS, CCL2, CCL3,
CCL4, CD19, CD28, CD4, CD40, CD46, CD48, CD5, CD59, CD68, CDC42, CGA, CHIT1, CLN3, CLN5, COL11A1, COL1A1, COL2A1, CSK, CTNS, CTSA, CTSH, CXCL12, CXCL5, CYP2U1,
DAO, DCN, DDHD2, DDIT3, DLG4, DLX2, DPYD, EBP, EGF, EIF2B5, EMX1, ENPP1, EPG5, EPM2A, ERCC2, ERG, FAP, FAS, FBN1, FGFR3, FOS, FRY, G6PD, GAL, GALC,
GALE, GALNS, GALP, GEM, GFER, GJC2, GLB1, GLS, GM2A, GP5, GP6, GRK2, HAMP, HEXA, HEXB, HP, IGFBP3, KIT, LAT, LCN2, LHX2, LIF, MAFF, MALL, MATN3,
MBP, MIP, MKI67, MLC1, MNT, MSC, MT-ATP6, MTOR, MYT1, NAGA, NAGLU, NEU1, NEU3, NEU4, NFATC1, NFATC2, NGF, NKX2-1, NODAL, NPC1, NPC2, NUCLEOLIN, OGT, OTC, PAX6,
PDGFRB, PEX16, PHEX, PLP1, POLR3A, PPT1, PRKCG, PRKCQ, PRKN, PSAP, PSD, PSEN1, PSEN2, PTK2, RAC1, RARS1, RHOA, RIDA, RMND1, SHD, SMARCAL1, SMPD1, SMPD3, SNAP23, SNAP25,
SP1, SRC, TAT, TERT, TF, TNF, TPM3, TRAPPC2, TRIO, TRPS1, TRPV4, TUBB4A, TYR, UNG, VAMP2, VCAN
